Set: Atherosclerosis_Hepatic Tissue_GSE363
Species: Homo sapiens
Database: Harmonizome dataset GEO Signatures of Differentially Expressed Genes for Diseases
Study: GSE363
Link: http://www.ncbi.nlm.nih.gov/geo/query/acc.cgi?acc=GSE363
Set type: disease perturbation
Association: gene-disease associations by differential expression of gene following disease perturbation
Measurement: gene expression by microarray

Increased expression (300):
INPP4A UPP1 BAG2 MYO7A AIP RAB6A CSF3 SART3 OR13J1 CTNND1 CHTF8 ATP13A2 GPR50 KRT84 SGTA RAE1 PPM1G MDH1 POT1 HAUS8 TRAFD1 NAA10 SRCAP NEU1 CTNNBIP1
HTRA1 MAT2A SSU72 KIAA1217 TSPO2 CD9 PRKAR1A PDLIM1 RALBP1 AP2M1 KRT32 KCMF1 NFKB2 RAB4A SPNS1 MEF2B CANT1 C16orf54 RAB4B PLCG1 LRRC23 TAF6 RPS12 RBCK1 CCR6
RAB11B ASS1 OR6A2 FIGNL1 NPTX2 SLC3A2 CINP RNF26 LAT RANBP1 IRF3 CSHL1 ANKH THUMPD3 GAL TIE1 TPI1 CIRBP EMD ITGB4 NAPSA DNM1L CRYL1 INSL3 COL9A2
NICN1 APOA2 ARPC5L CSF2RB SURF4 GRHPR PRKCD SIPA1 BLMH SPRY4 RCL1 CEBPZ CDH1 CD14 PPP1R14B ARHGEF1 BTK AP1B1 GBP6 ELMOD3 MACROH2A1 MLX KRT14 ACADS EHMT2
H1-0 CKB PBX2 IFITM3 GATA6 POLR2F CAMK2N2 SPRYD4 HBZ CAMK2A GSTM3 HSCB CPXM1 ASB6 TUBA3E EIF4B MFGE8 ZSCAN12 CLCN2 FOXO4 DAG1 MED1 C1QTNF1 TPST2 GNAI2
PKNOX1 INO80E ZNF35 AMZ2 HPCAL4 DNMT3A SERF2 CYP4B1 SOX18 HLA-DMA BAX HMOX2 FBXW5 KRT35 PFDN5 AMH LOC728392 MCM5 MRPS24 DMPK CAPG LAMC2 ARL6IP5 POLD1 PIAS1
PLEKHO1 PYCR3 MMP14 DDA1 FADD DDX21 EPO PSMG4 SIN3A ARHGAP39 GOLM1 HEY1 ARGLU1 AGPAT5 OVGP1 GRID1 ARHGDIB ELF4 SEPTIN9 JAG2 ZBED3 PAX4 PNRC2 DRG1 PHF7
GSTM5 SNAP25 FLT3 HP1BP3 SLC52A2 LYZ MRPS18B TXNRD1 BECN1 IGDCC3 ACP2 MAP3K8 SERPINF1 DDX27 SELENOK SEMA7A POLM AOPEP OAZ2 SOCS1 STRA6 ART5 FUT1 ST6GALNAC2 TNPO3
UNC50 AGAP1 APH1A TINAGL1 PGD CLIC4 GPR137B CA4 TNFRSF1B UCP3 PSMA3 SNAPIN TRAPPC14 LHB TSPAN9 WARS1 NDRG1 PTGDS GPX5 HNRNPL COX4I1 PRG2 ARHGAP9 IL13RA1 TMEM147
GGT1 FABP5 MACROD2 ALX4 RBP1 KCNK3 EFS C1QBP UBE2V1 NDUFAF4 KRTAP3-1 SRP68 BCL2L10 CLTB VPS51 CSTB NPY1R NEUROG3 L1CAM TNPO1 GRWD1 IFNGR2 ILF2 PTPRZ1 IMMT
MAPK8IP1 HELB PSMD13 PKIA SPCS2 RALB STX3 PTDSS1 VDAC2 PKP3 SPCS1 SEC11A BANF1 TNFAIP2 CLIP1 TOP3A CALU GATM IFT88 TMT1A EMC6 HINT2 PSMD3 KRTCAP2 RFNG
PTGER1 WRNIP1 LAPTM5 GJB4 CLTC TCF3 B3GAT3 FAM3C LSM4 TMED4 STK40 ZNHIT2 MOBP ALOXE3 FRMD8 TCEAL9 MRPS10 MGAT1 PTCD2 PRDM1 ITIH4 HSD17B8 CD47 TOR3A TAGLN2

Decreased expression (300):
LDLR, AKR1A1, ATP13A3, PCBP2, ATP6V0D1, PSMB3, ACSF3, DNAJC21, BLTP2, XDH, CNOT1, RGN, TOR1AIP2, SCARB2, SFR1, TWSG1, JAK1, ALAD, RAC1, LRPPRC, CXXC5, PEX14, GPHN, FKBP11, MRPS17,
BROX, ITM2B, MLF2, SVIL, RAB5IF, CILP2, SNRPD2, TALDO1, SERINC3, VTA1, PSMA5, AKT1S1, USP24, ABCD3, UBL5, C6orf136, MRPS2, ZNF644, SEPHS2, CENPA, NR1I3, NDUFB3, SOD1, CIAO1, SUN2,
MAGED1, POLR2M, BET1L, HIGD2A, AOX1, NIT1, UQCR10, GAPDH, BCAP31, RASAL1, SLC39A9, TYSND1, FGGY, UBE2Z, MXI1, BCKDHB, NDUFS1, CACUL1, RNASEH2C, AP4S1, ADARB1, CR1L, F13B, PHB2, WIPI2,
PSMA7, PRPSAP1, VRK3, NDFIP1, CHMP7, INPP5B, ROMO1, TGS1, REXO2, TXN, F9, ETFB, GART, LAPTM4B, DPM3, WDR45, GPN2, HSD3B1, H2BC10, GLO1, OGA, ASCC1, GC, COQ9, NR1H3,
SURF1, DR1, ACYP1, TMEM208, GNA11, AGL, IPO8, EIF5, NCKAP1, GSK3A, RARRES2, ECI2, MAPK1, FAAH, IFT20, ANKRD13C, MRPL13, COP1, LIPC, ADAR, NEURL3, WWP2, MAPK14, RAB8A, FCF1,
LRWD1, TIMM44, MTMR14, SEC62, AQP9, RNF14, SRPRA, EIF2B1, RAMAC, SAR1A, DGCR2, PRDX5, MYLK, TAF1D, CDC26, NR1H4, AKR1C4, PSMD8, TIMM8B, CPT1A, METTL8, HADHB, TFF1, COPS7B, ACAA1,
PLPP3, LTK, SLC35D1, HIBADH, PALM, RABAC1, TMEM126A, PTK2B, DDX3Y, RAB34, MXD4, NAPB, NFS1, RAN, RPS27A, RBM8A, TXNL4A, DAZAP2, CD40, PGRMC1, TRAF6, MFSD1, NOP10, NPM1, IGSF10,
MYO1B, DLST, TIPRL, ANAPC16, FASTK, MEA1, AIFM1, RBKS, PDZK1, ZWINT, FOXA1, NCBP1, GNA12, CDK5, ZNF706, MRPL16, LAS1L, IARS2, ATRAID, GBP7, FAM53A, CORO1B, YIPF1, RGL2, ZMYND11,
BKGD, TSPAN31, CDK18, MCM10, AP1AR, SEC13, MTIF2, TEX264, IFIH1, PKP4, CUL4A, MBL2, RPL6, PHLDA3, F5, DBT, INPP5F, PAK1IP1, JAGN1, HK1, MARCHF6, PSMD9, RPL21, SOAT2, AMFR,
CLDN3, UBE2R2, CYB5R4, MRPL3, SSNA1, NEDD8, CNDP2, MAPT, LSM7, ATXN7L3, ARPC5, RUVBL1, HAGH, CUL1, PAM16, SIN3B, RPS26, RPF1, SLC27A2, ELOF1, CLK2, PTP4A2, REEP6, CD302, SS18,
VDAC3, PSMB7, JTB, EGLN1, MRPL18, SKP1, DPF3, TRIM3, ADH5, THRAP3, ANAPC5, AMY2A, TGDS, BSCL2, PNO1, DPP7, EIF2S3, CA8, CMTM6, AMMECR1L, GTF2A2, PGM1, NUDT16L1, SERPING1, FYTTD1,
IFRD2, PSMA2, SLK, SNIP1, GSPT1, ADPRM, TIMM8A, DNAJC7, GNAI3, USP10, RAF1, COX7A2, TPMT, FERMT2, SLC12A7, PBRM1, TMED2, SLC66A2, PLEC, VKORC1, PRKAB1, LONP2, PRDX6, GBA1, SLC25A5
